Organism: Homo sapiens
Source: Gene Ontology annotations
Aspect: cellular component
Evidence codes: NAS non-traceable author statement

Complexes and other annotated entities (1):
- COG tethering complex: located in, NAS PMID:27066481

GO term: extrinsic component of Golgi membrane
The component of a Golgi membrane consisting of gene products and protein complexes that are loosely bound to one of its surfaces, but not integrated into the hydrophobic region.
Identifier: GO:0090498
Parent terms: is a extrinsic component of organelle membrane; part of Golgi membrane
